abnormal base-excision repair
Mus musculus, Mouse Genome Informatics, Mammalian Phenotype annotations of single-gene genotypes

any anomaly in the process whereby an altered base is removed by a DNA glycosylase enzyme, followed by excision of the resulting sugar phosphate; the small gap left in the DNA helix is filled in by the sequential action of DNA polymerase and DNA ligase

Identifier: MP:0009796
Synonyms: abnormal BER
Parent terms: is a abnormal DNA repair

Genes whose perturbation gives this phenotype (8):
- Atmin (ATM interactor): Atmin<tm1.1Jhh>/Atmin<tm1.1Jhh> PMID:20975950
- E2f1 (E2F transcription factor 1): E2f1<tm1.1Dgj>/E2f1<tm1.1Dgj> PMID:24741006
- Gadd45a (growth arrest and DNA-damage-inducible 45 alpha): Gadd45a<tm1Ajf>/Gadd45a<tm1Ajf> PMID:15917306
- Polb (polymerase (DNA directed), beta): Polb<tm1.1Jbsw>/Polb<tm1.1Jbsw> PMID:22493258
- Poll (polymerase (DNA directed), lambda): Poll<tm1Crey>/Poll<tm1Crey> PMID:15749700
- Smug1 (single-strand selective monofunctional uracil DNA glycosylase): Smug1<tm1a(EUCOMM)Hmgu>/Smug1<tm1a(EUCOMM)Hmgu> PMID:22447450
- Ung (uracil DNA glycosylase): Ung<tm1Tld>/Ung<tm1Tld> PMID:22447450
- Xpa (xeroderma pigmentosum, complementation group A): Xpa<tm1Tnka>/Xpa<tm1Tnka> PMID:7675085
